aDC
Homo sapiens, xCell

Signature 1 from HPCA (8):
C1QB, CCL19, CCL22, IL12B, C1QA, CCL17, CCL13, CD80

Signature 2 from HPCA (10):
- C1QA (complement C1q A chain)
- C1QB (complement C1q B chain)
- CCL13 (C-C motif chemokine ligand 13)
- CCL17 (C-C motif chemokine ligand 17)
- CCL19 (C-C motif chemokine ligand 19)
- CCL22 (C-C motif chemokine ligand 22)
- CD80 (CD80 molecule)
- FPR3 (formyl peptide receptor 3)
- HLA-DQA1 (major histocompatibility complex, class II, DQ alpha 1)
- IL12B (interleukin 12B)

Signature 3 from HPCA (10):
IL12B CCL17 CCL19 CCL13 C1QA FPR3 CD80 HLA-DQA1 C1QB CCL22

Signature 1 from IRIS (19):
CCL13, CCL17, CCL19, CCL23, CCL8, CD209, CD80, CXCL9, HS3ST3B1, IL12B, IL3RA, LILRA5, PTGIR, SIGLEC1, SLAMF1, SOCS3, TNFRSF4, TRAF1, TXN

Signature 2 from IRIS (173):
ATP1B3, PTGIR, RAB5A, OSM, CLIP1, HRH2, ABRAXAS2, OPA3, ENO1, SLC6A12, P2RX7, C1QA, CCR5, CASP5, ALDH1A2, BLVRA, SOCS3, HCK, SIGLEC9, CCL4, ACOT9, SIGLEC7, HPS5, TMSB10, ACHE,
TXN, SLCO5A1, UBE2Z, C1QB, CYTH4, CCL18, DNAJA1, NFKB1, CCL8, MTF1, CHFR, PITPNA, XIAP, MTHFD2, CD86, ANKFY1, LILRB1, KCNMB1, XPNPEP1, PAK2, FCER2, TNFRSF4, NFE2L2, ARF3, IL9,
GNG5, SLC1A2, NUP62, OGFR, BCL2L13, HS3ST3B1, CCL19, CCL22, SLC25A28, TPI1, ADPGK, CCL17, RHOG, ZBTB17, VRK2, S100A10, HLA-DQA1, STAT2, TOR1B, IRF4, IL19, NSUN3, WTAP, CD300C, IL10,
LAIR1, SEC24A, MED25, ABCA6, CCL1, ANXA5, FCER1G, EXOC5, TDRD7, TNIP2, ARHGEF11, AZIN1, TREX1, C3AR1, TMX1, IL3RA, IL12B, SCARF1, LILRB5, RAB8A, GPR107, RELA, RIN2, CD209, RPGRIP1,
TBC1D22B, IL2RA, SCYL2, CXCL9, MAP3K13, DNPEP, SRC, TAX1BP1, LILRA5, NEU3, BCKDK, EIF5, MGRN1, LORICRIN, NRAS, PGK1, DOT1L, RAMP3, ARFRP1, CD80, CXCL13, GPN2, RAB21, KCNK13, ETV3,
SLAMF1, TCF21, CMKLR1, TBC1D13, FPR3, ARL8B, DYNLT1, RAB35, CUL1, ARPC4, BCL2L11, GPR132, TFEC, MMP25, TRAF1, TRIP4, IL10RA, MIIP, RRP1, GMFB, SIGLEC1, MFN1, SPAG9, CCL24, CAMK1G,
KDM6B, MAP2K1, RAPGEF1, MAGT1, C5orf15, HAMP, ODR4, TMCC2, TMEM41B, ADPRH, IMPDH1, ALOX15B, ABI1, CCL23, FBXL4, DENND1A, LILRB2, NFKBIB, CCL7, NETO2, ZNF654, GRB2, H6PD

Signature 3 from IRIS (98):
- ABI1 (abl interactor 1)
- ABRAXAS2 (abraxas 2, BRISC complex subunit)
- ABTB2 (ankyrin repeat and BTB domain containing 2)
- ACHE (acetylcholinesterase (Yt blood group))
- ACOT9 (acyl-CoA thioesterase 9)
- ADPGK (ADP dependent glucokinase)
- ALDH1A2 (aldehyde dehydrogenase 1 family member A2)
- ALOX15B (arachidonate 15-lipoxygenase type B)
- ARHGEF11 (Rho guanine nucleotide exchange factor 11)
- ARL8B (ARF like GTPase 8B)
- ARPC4 (actin related protein 2/3 complex subunit 4)
- ATP1B3 (ATPase Na+/K+ transporting subunit beta 3)
- AZIN1 (antizyme inhibitor 1)
- BLVRA (biliverdin reductase A)
- C1QB (complement C1q B chain)
- C5orf15 (chromosome 5 open reading frame 15)
- CAMK1G (calcium/calmodulin dependent protein kinase IG)
- CCL17 (C-C motif chemokine ligand 17)
- CCL19 (C-C motif chemokine ligand 19)
- CCL23 (C-C motif chemokine ligand 23)
- CCL7 (C-C motif chemokine ligand 7)
- CCL8 (C-C motif chemokine ligand 8)
- CD209 (CD209 molecule)
- CD80 (CD80 molecule)
- CD86 (CD86 molecule)
- CHFR (checkpoint with forkhead and ring finger domains)
- CHMP5 (charged multivesicular body protein 5)
- CLIP1 (CAP-Gly domain containing linker protein 1)
- CUL1 (cullin 1)
- CXCL9 (C-X-C motif chemokine ligand 9)
- CYTH4 (cytohesin 4)
- DENND1A (DENN domain containing 1A)
- DOT1L (DOT1 like histone lysine methyltransferase)
- EIF5 (eukaryotic translation initiation factor 5)
- ELL (elongation factor for RNA polymerase II)
- ENO1 (enolase 1)
- ETV3 (ETS variant transcription factor 3)
- FBXL4 (F-box and leucine rich repeat protein 4)
- GNG5 (G protein subunit gamma 5)
- GPR107 (G protein-coupled receptor 107)
- GPR132 (G protein-coupled receptor 132)
- HCK (HCK proto-oncogene, Src family tyrosine kinase)
- HS3ST3B1 (heparan sulfate-glucosamine 3-sulfotransferase 3B1)
- IL10 (interleukin 10)
- IL10RA (interleukin 10 receptor subunit alpha)
- IL12B (interleukin 12B)
- IL19 (interleukin 19)
- IL2RA (interleukin 2 receptor subunit alpha)
- IL3RA (interleukin 3 receptor subunit alpha)
- IL9 (interleukin 9)
- IRF4 (interferon regulatory factor 4)
- LILRA5 (leukocyte immunoglobulin like receptor A5)
- MAP2K1 (mitogen-activated protein kinase kinase 1)
- MAP3K13 (mitogen-activated protein kinase kinase kinase 13)
- MFN1 (mitofusin 1)
- MIIP (migration and invasion inhibitory protein)
- MTF1 (metal regulatory transcription factor 1)
- MTHFD2 (methylenetetrahydrofolate dehydrogenase (NADP+ dependent) 2, methenyltetrahydrofolate cyclohydrolase)
- N4BP1 (NEDD4 binding protein 1)
- NECAP2 (NECAP endocytosis associated 2)
- NEU3 (neuraminidase 3)
- NFE2L2 (NFE2 like bZIP transcription factor 2)
- NFKB1 (nuclear factor kappa B subunit 1)
- NSUN3 (NOP2/Sun RNA methyltransferase 3)
- NUP62 (nucleoporin 62)
- ODR4 (odr-4 GPCR localization factor homolog)
- OGFR (opioid growth factor receptor)
- P2RX7 (purinergic receptor P2X 7)
- PGK1 (phosphoglycerate kinase 1)
- PTGIR (prostaglandin I2 receptor)
- RAB8A (RAB8A, member RAS oncogene family)
- RAPGEF1 (Rap guanine nucleotide exchange factor 1)
- RELA (RELA proto-oncogene, NF-kB subunit)
- RHOG (ras homolog family member G)
- SEC24A (SEC24 homolog A, COPII component)
- SIGLEC1 (sialic acid binding Ig like lectin 1)
- SLAMF1 (signaling lymphocytic activation molecule family member 1)
- SLC1A2 (solute carrier family 1 member 2)
- SLC6A12 (solute carrier family 6 member 12)
- SLCO5A1 (solute carrier organic anion transporter family member 5A1)
- SNX11 (sorting nexin 11)
- SOCS3 (suppressor of cytokine signaling 3)
- SPAG9 (sperm associated antigen 9)
- SRC (SRC proto-oncogene, non-receptor tyrosine kinase)
- STAT2 (signal transducer and activator of transcription 2)
- TDRD7 (tudor domain containing 7)
- TFEC (transcription factor EC)
- TMSB10 (thymosin beta 10)
- TNFRSF4 (TNF receptor superfamily member 4)
- TNIP2 (TNFAIP3 interacting protein 2)
- TOR1B (torsin family 1 member B)
- TRAF1 (TNF receptor associated factor 1)
- TRPC4AP (transient receptor potential cation channel subfamily C member 4 associated protein)
- TXN (thioredoxin)
- UBE2Z (ubiquitin conjugating enzyme E2 Z)
- WTAP (WT1 associated protein)
- ZBTB17 (zinc finger and BTB domain containing 17)
- ZNF654 (zinc finger protein 654)
